mannosyl-3-phosphoglycerate phosphatase activity
Escherichia coli K-12, Gene Ontology annotations

Catalysis of the reaction: 2-(alpha-D-mannosyl)-3-phosphoglycerate + H2O = 2-(alpha-D-mannosyl)-D-glycerate + phosphate.

Identifier: GO:0050531
Parent terms: is a phosphatase activity
Aspect: molecular function
Evidence codes: EXP inferred from experiment; IEA electronic annotation

Genes annotated directly (1):
- yedP (putative mannosyl-3-phosphoglycerate phosphatase): enables, EXP PMID:25848029; IEA
